Organism: Rattus norvegicus
Source: Alliance of Genome Resources disease annotations
Evidence codes: IEA electronic annotation

Associated genes (3):
- Alg10 (ALG10, alpha-1,2-glucosyltransferase): implicated via orthology, IEA based on ALG10B (Hsa)
- Kcnh6 (potassium voltage-gated channel subfamily H member 6): implicated via orthology, IEA based on kcnh6a (Dre)
- Kcnh2 (potassium voltage-gated channel subfamily H member 2): implicated via orthology, IEA based on KCNH2 (Hsa)

Disease: long QT syndrome 2
A long QT syndrome that has material basis in dominant inheritance of mutation in the KCNH2 gene on chromosome 7q36.1.
Identifier: DOID:0110645
Synonyms: KCNH2-RELATED LONG QT SYNDROME; LONG QT SYNDROME, BRADYCARDIA-INDUCED; LQT2
Parent terms: is a autosomal dominant disease; is a digenic disease; is a long QT syndrome
